# telethonin binding

Organism: Canis lupus familiaris
Source: Gene Ontology annotations
Aspect: molecular function
Evidence codes: IEA electronic annotation

Binding to telethonin, a protein found in the Z disc of striated muscle and which is a substrate of the titin kinase.

Genes annotated directly: enables, IEA (6):
BMP10, CSRP3, MYOZ1, MYOZ2, MYOZ3, TTN

Identifier: GO:0031433
Parent terms: is a cytoskeletal protein binding
